Organism: Homo sapiens
Source: Human Phenotype Ontology gene annotations

Genes with this phenotype in their diseases (6):
- TREM2 (triggering receptor expressed on myeloid cells 2): Early-onset autosomal dominant Alzheimer disease (ORPHA:1020, occasional)
- PSEN2 (presenilin 2): Early-onset autosomal dominant Alzheimer disease (ORPHA:1020, occasional)
- APP (amyloid beta precursor protein): Early-onset autosomal dominant Alzheimer disease (ORPHA:1020, occasional)
- PSEN1 (presenilin 1): Early-onset autosomal dominant Alzheimer disease (ORPHA:1020, occasional)
- SORL1 (sortilin related receptor 1): Early-onset autosomal dominant Alzheimer disease (ORPHA:1020, occasional)
- TOMM40 (translocase of outer mitochondrial membrane 40): Early-onset autosomal dominant Alzheimer disease (ORPHA:1020, occasional)

Phenotype: Semantic dementia
A progressive loss of the ability to remember the meaning of words, faces and objects.
Identifier: HP:0030219
Parent terms: is a Frontotemporal dementia
